Organism: Caenorhabditis elegans
Source: Gene Ontology annotations
Aspect: molecular function
Evidence codes: IBA biological aspect of ancestor; IDA direct assay; IEA electronic annotation; ISS sequence or structural similarity

Genes annotated directly (2):
- gna-1: enables, IDA PMID:22868768; IEA; ISS; IBA
- gna-2 (glucosamine-phosphate N-acetyltransferase): enables, IEA; IBA

GO term: glucosamine 6-phosphate N-acetyltransferase activity
Catalysis of the reaction: D-glucosamine 6-phosphate + acetyl-CoA = N-acetyl-D-glucosamine 6-phosphate + CoA + H+.
Identifier: GO:0004343
Synonyms: glucosamine-phosphate N-acetyltransferase activity
Parent terms: is a N-acetyltransferase activity
